Gene set: PMC11801220-NIHMS2038999-supplement-16.xlsx-Exc-MAF-gene_MAF
Species: Homo sapiens
Database: Harmonizome dataset Rummagene Transcription Factor Associations 2026
Study: PMC11801220
Set type: transcription factor
Association: gene-transcription factor associations from automated text-mining of biomedical literature
Measurement: association by text-mining

Genes (429):
ABHD3, ABLIM3, ABR, ACACA, ADAM22, ADAMTS18, ADAMTSL1, ADARB1, ADARB2, ADCY7, ADGRA1, ADORA1, AGAP2, AGPAT4, AHCYL2, AKAP6, AKNA, ANK1, ANKFN1, ANKRD35, ANKS1B, ANO5, ARAP2, ARFGEF3, ARGLU1,
ARHGAP24, ARHGAP6, ARHGEF12, ARHGEF17, ARHGEF28, ARPP21, ATP2B4, B3GALT1, B3GALT5, B3GAT1, BAIAP3, BBX, BCL11A, BCL11B, BMP6, BRINP2, C2CD4C, CA10, CA12, CACNA1A, CACNA1E, CACNA2D3, CACNG3, CACNG4, CADPS2,
CALY, CAMK1D, CCDC112, CCDC146, CCDC3, CCDC50, CD24, CD82, CDH12, CDH22, CDH6, CDON, CELF4, CELF5, CEP112, CFAP161, CFTR, CGNL1, CHD3, CHD5, CHD6, CHD7, CHL1, CHRM2, CHRM3,
CHST8, CHST9, CNR1, CNTN3, CNTN5, CNTNAP4, COL11A1, COL25A1, COL27A1, COLEC12, CPEB2, CPLX2, CPNE2, CPNE5, CPNE8, CRACR2A, CSRNP3, CTDSPL, CTNNA2, CTNNAL1, CTNND2, CUX2, DAB1, DAGLA, DENND1B,
DGKB, DKK3, DLG1, DLG2, DOC2B, DOCK4, DOCK8, DPP10, DPP6, DPY19L1, DPYD, DSCAML1, DTX2, EBF3, EDIL3, EEF2K, EFNB2, ELMO1, ELMOD1, ELN, ENC1, EPB41L4A, EPB41L4B, EPHB1, EPHB2,
ERC2, FAM124A, FAM81A, FBN2, FBXL17, FBXL7, FGFR1, FLT3, FMNL2, FNBP1L, FREM1, FRMD3, FRMPD1, FRYL, FRZB, FSTL4, FSTL5, GABRA1, GABRA5, GABRB1, GABRB2, GABRG2, GABRG3, GAD1, GAD2,
GALNT14, GALR1, GARNL3, GAS7, GBX1, GCA, GLCE, GLRA1, GLRA2, GNAS, GNG2, GOLIM4, GPC5, GPR149, GPR158, GRB10, GRB14, GRIA1, GRIA3, GRID2IP, GRIK1, GRIK2, GRIK3, GRIN2A, GRIN2B,
GRIP1, GRM5, GRM8, GSG1L, GULP1, HAP1, HEPACAM, HS3ST5, HS6ST1, HS6ST3, HTR2C, IGDCC4, INPP4B, INPP5A, IQSEC1, IQSEC3, ITGAV, KCNA1, KCNA2, KCNAB3, KCNB1, KCNC2, KCND2, KCND3, KCNH1,
KCNH2, KCNH7, KCNIP2, KCNIP4, KCNJ6, KCNK1, KCNK12, KCNK2, KCNMB2, KCNQ3, KCNQ5, KCNT2, KCTD1, KCTD8, KIF26B, KIRREL1, KLF3, KLHDC8A, LAMA4, LCORL, LIN7A, LMO3, LRBA, LRFN5, LRP8,
LRRC3B, LRRC4, LRRC7, LRRK2, LRRN2, LRRTM4, LUZP2, MAF, MAMLD1, MAN1A1, MAP2, MAP3K1, MAP3K5, MAP7D2, MAST4, MATN2, MCTP1, MEIS2, MGAT4C, MGAT5B, MICAL3, MMD2, MME, MMP16, MPDZ,
MPPED1, MRAP2, MYO1D, MYRIP, N4BP2, NAV1, NCAM1, NCOA1, NDST3, NEBL, NECAB1, NEFH, NEGR1, NETO2, NGEF, NKAIN1, NKAIN2, NLGN1, NPL, NPSR1, NPTXR, NRG3, NRIP1, NRN1, NRP1,
NTM, NTNG1, NXN, NXPH1, NYAP2, OPTN, OTOF, OXR1, P4HA3, PACRG, PAM, PAMR1, PARP8, PAX2, PAX8, PCDH7, PCDH9, PCP4L1, PCSK5, PDE10A, PDE11A, PDE1A, PDE7B, PDZRN3, PENK,
PEPD, PGM2L1, PHACTR1, PHACTR2, PHIP, PIGN, PIP5K1B, PLCB1, PLCH1, PLCH2, PLCXD3, PLD5, PLEKHA1, PLEKHA5, PLEKHA7, PLEKHG1, PLK5, PLPPR1, PPFIBP2, PPP2R2B, PRKCA, PRKCQ, PRKG2, PRLR, PRMT8,
PSD, PTCHD1, PTH2R, PTPRB, PTPRD, PTPRF, PTPRK, PTPRR, PTPRT, RAB3C, RAB40B, RALYL, RAP1GAP2, RASA3, RASGRF1, RASGRF2, RELN, RERG, RGS6, RGS7, RGS8, RGS9, RIMS1, RNF112, RNF115,
ROBO2, ROR2, RORA, RPH3A, RRAGB, SALL3, SCG3, SCN1A, SCN3A, SCN3B, SCPEP1, SDC2, SDK1, SEMA5B, SEMA6D, SFMBT2, SFXN5, SGCZ, SGSM2, SH2B2, SH3KBP1, SH3PXD2B, SKAP1, SLC16A2, SLC1A1,
SLC24A3, SLC38A4, SLC6A1, SLC6A5, SLC6A7, SLCO5A1, SMYD3, SNCA, SORBS2, SOX5, SPARCL1, SPOCK1, SSBP2, SSTR2, ST6GALNAC5, STAT5B, STK32A, STX1A, SV2B, SYT16, SYT6, SYT9, TAC1, TBC1D1, TBC1D30,
THSD7A, THSD7B, TMCC3, TMEFF2, TMEM108, TMEM132D, TMEM255A, TMEM266, TMEM64, TNR, TOX3, TPM1, TPRG1, TRO, TRPC5, TRPC7, TSPAN18, TSPAN5, UNC5D, VAT1L, VEZT, VPS13C, WHRN, WSCD2, ZBBX,
ZBTB20, ZDHHC14, ZNF704, ZNF804B
